Organism: Homo sapiens
Source: DGIdb

Targets (4):
- CYP1A2 (cytochrome P450 family 1 subfamily A member 2): DTC
- CYP2D6 (cytochrome P450 family 2 subfamily D member 6 (gene/pseudogene)): DTC
- HIF1A (hypoxia inducible factor 1 subunit alpha): DTC
- HSD17B10 (hydroxysteroid 17-beta dehydrogenase 10): DTC

Compound: BOLDINE
